# androgen receptor signaling pathway

Organism: Homo sapiens
Source: Harmonizome dataset GO Biological Process Annotations 2023
Set type: biological process
Association: gene-biological process associations from curated gene annotations
Measurement: association by literature curation

Any series of molecular signals generated as a consequence of an androgen binding to its receptor. (Gene Ontology, GO_0030521)

Genes (18):
- AKR1B1 (aldo-keto reductase family 1 member B)
- ARID1A (AT-rich interaction domain 1A)
- CST11 (cystatin 11)
- DAXX (death domain associated protein)
- DDX17 (DEAD-box helicase 17)
- DDX5 (DEAD-box helicase 5)
- KDM3A (lysine demethylase 3A)
- MAPK1 (mitogen-activated protein kinase 1)
- NKX3-1 (NK3 homeobox 1)
- PLPP1 (phospholipid phosphatase 1)
- PMEPA1 (prostate transmembrane protein, androgen induced 1)
- RHOXF1 (Rhox homeobox family member 1)
- RNF14 (ring finger protein 14)
- SCGB2A1 (secretoglobin family 2A member 1)
- SCGB2A2 (secretoglobin family 2A member 2)
- TMF1 (TATA element modulatory factor 1)
- ZDHHC7 (zDHHC palmitoyltransferase 7)
- ZMIZ1 (zinc finger MIZ-type containing 1)

Link: http://amigo.geneontology.org/amigo/term/GO_0030521
